Organism: Homo sapiens
Source: miEAA, miRBase Cluster precursor

microRNAs (2):
- hsa-mir-489
- hsa-mir-653

microRNA set: chr7 93482760 93484019
